Organism: Rattus norvegicus
Source: Alliance of Genome Resources disease annotations
Evidence codes: IEA electronic annotation

Associated genes (1):
- Zfp335 (zinc finger protein 335): implicated via orthology, IEA based on ZNF335 (Hsa)

Disease: primary autosomal recessive microcephaly 10
A primary autosomal recessive microcephaly that has material basis in homozygous or compound heterozygous mutation in the ZNF335 gene on chromosome 20q13.
Identifier: DOID:0070294
Synonyms: MCPH10; MICROCEPHALIC PRIMORDIAL DWARFISM DUE TO ZNF335 DEFICIENCY; ZNF335-RELATED CONDITION
Parent terms: is a autosomal recessive primary microcephaly
